Transcription factor: PRDM15 (PR/SET domain 15)
Species: Homo sapiens
Database: ChEA3, GTEx co-expression library
Content: the 300 genes whose expression follows the factor's most closely across GTEx samples

Co-expressed genes (300):
POLG, GCN1, DHX37, NCOA3, CDK5RAP1, AKAP8, ZCCHC8, DHX38, PPAN, DDX46, WHAMM, GGA3, NSUN2, MCM3AP, EIF2B5, EHMT1, GTF3C2, NUP153, SCAF4, BRD4, RINT1, EFTUD2, NOP14, NFATC2IP, RIC1,
PTCD1, NUP205, POLD1, NFX1, ZGRF1, RNF31, CHERP, TTF2, ATP6V0A2, NOM1, NUP43, BMS1, SLC60A2, NOP2, XRN1, IQCB1, POM121, NAA25, DDX23, ABCF1, FNBP4, RFX7, RBM15, ANAPC1, MALT1,
CDKAL1, LARP4B, TAF4B, PRICKLE3, LSM8, SNRPA1, TIAL1, SYNGR2, PCF11, TGS1, ACTR5, KANSL2, ATAD2B, NPAT, NOL11, BCL2L12, GNAQ, EXOSC8, KRI1, NOC3L, PDCD11, POLR3E, POU2AF1, BEX3, POLG2,
INO80, ZBED4, PPP4R3A, WDR74, DIAPH1, NT5C3A, SETDB1, MCM8, CD27, MCM5, PATL1, MKNK2, BTAF1, ZNF317, C18orf32, ZNF383, SART3, SMG1, ZBTB24, UBL7-DT, FASTKD4, WDR55, FLAD1, NOP9, MED14,
TOP3B, NAT10, MAP4K1, IKBKB, THRAP3, RTL8C, DPH2, PPP2CB, FCRLA, PRTFDC1, FCRL5, ARL3, GOLM2, TOR3A, LOH12CR2, PROSER1, ZFYVE26, MIOS, C2orf68, SLAMF7, TOPBP1, MRFAP1, ASH1L-AS1, CLEC2D, SAFB,
UTP6, ZNF324B, TNFRSF17, NUP210, SERINC1, SCARNA12, TCEAL8, NPIPB4, TNFRSF13C, NDFIP1, CHAF1A, USP7, FSAF1, TMEM14A, CD79A, CDK11A, SPIN1, GON4L, WAPL, MAP9, TEX10, NR2C2, ZNF667-AS1, DPP9, ZNF587B,
ATAD5, APBA3, NEU3, FLII, BEX4, MED28, MRE11, DHX16, EED, EXOSC2, UBR5, ENTR1, CDV3, RBL1, NOC2L, PINX1, PRPF40A, SNRPB, SMG1P3, TCOF1, TMEM131, DDX54, APP, ZCCHC4, ABCB7,
WDR36, TEC, XRCC3, NUP107, P2RY11, BRD3OS, EZH2, TWNK, HDAC3, TDG, SP140, HDGFL3, IKZF3, LAX1, FCMR, SNORA62, PIM2, CETN2, SASS6, AP4E1, EIF3B, G3BP1, DCLK2, NFATC3, NOL9,
EIF1AD, WDR4, PSMD11, RAD18, MYBBP1A, EDRF1-AS1, STAP1, KDM2B, USP19, KDM5C, CCNT1, SEC62, ZNF550, UTP15, QRICH1, PAX5, MRRF, MED29, NUP88, CDK12, LINS1, PMS2P3, HAUS3, NOL8, ORC2,
BARD1, PHRF1, MAP2K7, SCAMP1, DNAJC2, MCPH1, ZSCAN25, PPP3CB-AS1, ZNF7, ITGB7, SCYL3, CEPT1, ZC3H12D, SCOC, HLA-DOB, MAP3K14, DKC1, ZNF107, MAGI2, RPIA, WDR43, WASF3, SNHG12, LRRC69, ZNF598,
ACTR10, KNTC1, P2RY10, GET1, LTV1, RPAP1, CHAF1B, CCNK, CUL4A, LINC01215, TIMELESS, VPS41, GNL2, B3GALNT1, SMG1P5, ITFG1, ANKHD1, PALB2, MCM2, LRRK1, ZW10, MTRF1, CCDC18, NPLOC4, SNORA64,
RAB6A, ZBED11, TPP2, MS4A1, BORA, FBXO46, EID1, KMT2D, PCDH9, CRTC2, DDX27, HSBP1, DPYSL2, GNA12, SRP14, TEP1, SNRNP40, PEA15, KRR1, LINC02541, SCD5, SERBP1, DDX11, SCAF11, PSMD3
